SMG1 (SMG1 nonsense mediated mRNA decay associated PI3K related kinase)
Homo sapiens, KEA3, STRING library

Content: functional partners from STRING

Associated proteins (2102):
A1BG-AS1, AACS, AAK1, AARS1, ABCE1, ABCF3, ABHD10, ABL1, ABL2, ABTB1, ACAD10, ACAP2, ACER3, ACIN1, ACTA1, ACTA2, ACTB, ACTBL2, ACTC1, ACTG1, ACTG2, ACTL10, ACTL6A, ACTL6B, ACTL7A,
ACTL7B, ACTL8, ACTL9, ACTR10, ACTR1A, ACTR1B, ACTR2, ACTR3, ACTR3B, ACTR3C, ACTR8, ACTRT1, ACTRT2, ACTRT3, ACVR1C, ADA2, ADCK2, ADCY10, ADGRV1, AFF4, AFG2A, AFG2B, AGO2, AIF1, AIF1L,
AIRE, AK6, AKAP13, AKT1, AKT1S1, AKT2, AKT3, ALDH18A1, ALK, ALYREF, ANAPC1, ANKFY1, ANKHD1, ANKK1, ANKRD12, ANKRD17, ANKRD27, ANKRD36, ANKRD36B, ANKRD36C, ANKRD44, ANKRD49, ANKRD50, ANKS6, ANO9,
APAF1, ARAF, AREL1, ARF1, ARF3, ARF4, ARF5, ARF6, ARFGEF1, ARFGEF2, ARHGAP11A, ARHGAP11B, ARHGAP27, ARHGAP36, ARHGAP6, ARHGEF1, ARHGEF11, ARHGEF12, ARHGEF18, ARHGEF28, ARHGEF3, ARID2, ARID4B, ARL1, ARL10,
ARL11, ARL13B, ARL14, ARL15, ARL16, ARL17A, ARL17B, ARL3, ARL4A, ARL4C, ARL4D, ARL5A, ARL5B, ARL5C, ARL6, ARL6IP1, ARL8A, ARL8B, ARL9, ARPP19, ARRDC2, ARRDC3, ARSJ, ASB14, ASCC1,
ASCC3, ASF1A, ASF1B, ASH1L, ASXL2, ASXL3, ATAD2, ATAD2B, ATCAY, ATF3, ATF4, ATG12, ATG13, ATG2A, ATG2B, ATG3, ATG5, ATG7, ATG9A, ATM, ATMIN, ATN1, ATP11A, ATP2A1, ATP2A2,
ATP2A3, ATP2C1, ATP2C2, ATP5PB, ATP6V1B1, ATP6V1B2, ATP6V1F, ATP7B, ATR, ATRIP, ATRX, ATXN2, ATXN2L, ATXN7, ATXN7L1, AURKB, AWAT1, AWAT2, AXL, B4GALT3, B4GALT7, BAG3, BAK1, BARD1, BAZ1A,
BAZ1B, BAZ2A, BAZ2B, BBC3, BBS10, BBX, BCKDK, BCL2L1, BCL3, BCL7A, BCLAF1, BDP1, BECN1, BHLHE40, BIRC5, BIRC6, BIVM-ERCC5, BLM, BLTP1, BMI1, BPTF, BRAF, BRCA1, BRCA2, BRCC3,
BRD2, BRD3, BRD4, BRD8, BRDT, BRWD1, BRWD3, BTAF1, C1QTNF1, C21orf91, CABP1, CABP2, CABP4, CABP5, CABP7, CACUL1, CALB1, CALB2, CALM1, CALM2, CALM3, CALML3, CALML4, CALML5, CALML6,
CALN1, CALU, CAMK1D, CARM1, CASC3, CASKIN2, CCDC107, CCDC144A, CCNA1, CCNA2, CCNB1, CCNB2, CCNB3, CCNE1, CCNE2, CCNF, CCNG1, CCNG2, CCNI, CCNI2, CCNJL, CCNO, CCNP, CCNT1, CD44,
CD48, CDC14A, CDC14B, CDC20, CDC20B, CDC23, CDC25A, CDC25B, CDC25C, CDC42, CDC42BPA, CDC42BPB, CDC42BPG, CDC45, CDC5L, CDC6, CDC7, CDC73, CDH5, CDH8, CDK1, CDK11A, CDK11B, CDK12, CDK13,
CDK14, CDK15, CDK16, CDK17, CDK18, CDK19, CDK2, CDK3, CDK4, CDK6, CDK7, CDK8, CDKL3, CDKN1A, CDKN2A, CDKN2C, CDKN3, CDS1, CDS2, CECR2, CENPE, CEP350, CETN1, CETN2, CETN3,
CFAP44, CFAP77, CHCT1, CHD1, CHD1L, CHD3, CHD4, CHD5, CHD6, CHD7, CHD8, CHD9, CHEK1, CHEK2, CHP1, CHP2, CHTF18, CIB1, CIB2, CIB3, CIB4, CIT, CKAP5, CLEC16A, CLINT1,
CLIP4, CLK2, CLTC, CLTCL1, CLXN, CNBD2, CNOT1, CNOT10, CNOT12, CNOT7, COMMD1, COP1, COPS5, COPS6, COPS7B, COQ5, CPLANE2, CPNE1, CPSF1, CREBBP, CREBRF, CRIPT, CSE1L, CSNK2A1, CSNK2A2,
CSNK2A3, CT55, CTIF, CTNNB1, CTR9, CUL1, CUL2, CUL3, CUL4A, CUL4B, CUX1, CUX2, CWC22, CYCS, CYGB, CYTL1, DAB2, DBF4, DCAF10, DCAF8, DCLK2, DCP1A, DCP1B, DCP2, DCTPP1,
DDB1, DDB2, DDIT4L, DDX10, DDX17, DDX18, DDX23, DDX25, DDX31, DDX39B, DDX3X, DDX49, DDX5, DDX54, DDX6, DDX60, DDX60L, DEPTOR, DEUP1, DGAT2, DGAT2L6, DHDDS, DHX29, DHX30, DHX34,
DHX57, DHX58, DHX8, DICER1, DIRAS1, DIRAS2, DIRAS3, DIS3, DIS3L, DIS3L2, DMAP1, DMC1, DMD, DMPK, DMWD, DMXL1, DMXL2, DNA2, DNAAF2, DNAAF4, DNAI4, DNAJC13, DNAJC27, DNAJC6, DNM2,
DNMT1, DOCK4, DRC8, DROSHA, DSTYK, DUSP1, DUSP10, DUSP12, DUSP13B, DUSP14, DUSP15, DUSP16, DUSP18, DUSP19, DUSP2, DUSP21, DUSP22, DUSP23, DUSP26, DUSP28, DUSP29, DUSP3, DUSP4, DUSP5, DUSP6,
DUSP7, DUSP8, DUSP9, DYRK1A, DYRK1B, DYRK2, E2F1, E2F2, E2F3, E2F4, E2F5, E2F6, E2F7, E2F8, E4F1, ECPAS, EDC3, EDC4, EEF2, EFCAB11, EFCAB13, EFCAB3, EFCAB6, EFCAB7, EFCAB9,
EFCC1, EFR3A, EFR3B, EFTUD2, EGFR, EGLN1, EGLN2, EGLN3, EHMT1, EHMT2, EIF2AK1, EIF2AK4, EIF2D, EIF3A, EIF3C, EIF3CL, EIF3E, EIF3F, EIF3H, EIF3I, EIF3J, EIF4A1, EIF4A2, EIF4A3, EIF4B,
EIF4E, EIF4E1B, EIF4E2, EIF4E3, EIF4EBP1, EIF4EBP2, EIF4G1, EIF4G2, EIF4G3, EIF4H, ELAVL1, ELP1, EML1, EML2, EML3, EML4, EML5, EML6, EMSY, ENSA, EP300, EP400, EP400P1, EPC1, EPC2,
EPG5, EPHA1, EPHA3, EPM2A, ERAS, ERBB2, ERCC3, ERCC4, ERCC5, ERCC6, ERCC6L, ERCC6L2, ERI1, ERN1, ERN2, ERVW-1, ESPL1, ETF1, ETV6, EXO1, EXOC4, EXOC5, EXOSC10, EXOSC3, EXOSC6,
EZH1, EZH2, FAAP24, FAM153A, FANCD2, FANCM, FASLG, FASN, FAT1, FAU, FBH1, FBP1, FBP2, FBXL20, FBXO21, FBXO8, FCHO2, FEN1, FER, FES, FGF13, FGF2, FIG4, FKBP10, FKBP11,
FKBP14, FKBP15, FKBP1A, FKBP1B, FKBP1C, FKBP2, FKBP3, FKBP4, FKBP5, FKBP6, FKBP7, FKBP8, FKBP9, FLT3, FMN1, FNTA, FOLH1, FOXA1, FOXA2, FOXA3, FOXB1, FOXC1, FOXC2, FOXD1, FOXD2,
FOXD3, FOXD4, FOXD4L1, FOXD4L3, FOXD4L4, FOXD4L5, FOXD4L6, FOXE1, FOXE3, FOXF1, FOXF2, FOXG1, FOXH1, FOXI1, FOXI2, FOXI3, FOXJ1, FOXJ2, FOXJ3, FOXK1, FOXK2, FOXL1, FOXL2, FOXM1, FOXN1,
FOXN2, FOXN3, FOXN4, FOXO1, FOXO3, FOXO4, FOXO6, FOXP1, FOXP2, FOXP4, FOXQ1, FOXR1, FOXR2, FOXS1, FRA10AC1, FRK, FRY, FRYL, FYRD1, FZR1, G2E3, G3BP1, GABARAPL1, GABARAPL2, GABPB1,
GABPB2, GADD45A, GAK, GAMT, GANAB, GANC, GAPDH, GAPVD1, GART, GAS7, GATA1, GATA2, GATA3, GATA4, GATA5, GATA6, GCC2, GCHFR, GCN1, GEM, GEN1, GINS2, GLRX3, GNA12, GNB1L,
GNL2, GOLGA8J, GOLPH3, GPATCH1, GPN2, GPR37L1, GPX1, GRAP, GRAP2, GRAPL, GRB2, GRK6, GSK3A, GSK3B, GSPT1, GSPT2, GUCA1A, GUCA1B, GUCA1C, GUCY1A1, GUK1, H2AX, H3-7, H4C1, H4C11,
H4C12, H4C13, H4C14, H4C15, H4C16, H4C2, H4C3, H4C4, H4C5, H4C6, H4C8, H4C9, HACE1, HARS1, HARS2, HASPIN, HAUS2, HBS1L, HDAC1, HDAC10, HDAC11, HDAC2, HDAC3, HDAC4, HDAC5,
HDAC6, HDAC7, HDAC8, HDAC9, HEATR5A, HEATR5B, HECTD1, HECTD3, HECW1, HECW2, HELB, HELLS, HELZ, HELZ2, HERC1, HERC4, HFE, HFM1, HIKESHI, HIPK1, HIPK2, HIPK3, HK2, HLTF, HMCN1,
HNRNPA1, HNRNPC, HNRNPD, HNRNPDL, HNRNPF, HNRNPH1, HNRNPL, HNRNPUL1, HOOK3, HOXA5, HPCA, HPCAL1, HPCAL4, HPS3, HRAS, HSP90AA1, HSPA13, HSPA4, HSPA8, HTR6, HTT, HUNK, HUS1, HUWE1, IDE,
IDH3G, IDUA, IFIH1, IFNA17, IFNA2, IFNA21, IFNB1, IFT122, IFT80, IGBP1, IGF1, IGF1R, IGFBP1, IGHMBP2, IGSF21, IKBKB, IL4, IL6, ILK, ILKAP, ING1, ING2, ING3, ING4, ING5,
INO80, INPP5F, INS, INSR, INSRR, INTS10, INTS7, INTS8, IP6K1, IP6K2, IP6K3, IPMK, IRAK1, IRAK2, IRAK3, IRAK4, IRS1, IRS2, IRS4, ISG15, ITCH, ITGB1BP2, ITPA, ITPR2, ITSN1,
ITSN2, JAK2, JAZF1, JUN, JUNB, JUND, JUP, KAT2A, KAT2B, KAT5, KAT6A, KAT6B, KAT7, KAT8, KCNIP1, KCNIP2, KCNIP3, KCNIP4, KDM1A, KDM2A, KDM5A, KDM5C, KDM6A, KIF11, KIF12,
KIF13A, KIF13B, KIF14, KIF15, KIF16B, KIF17, KIF18A, KIF18B, KIF19, KIF1A, KIF1B, KIF1C, KIF20A, KIF20B, KIF21A, KIF21B, KIF22, KIF23, KIF24, KIF25, KIF26A, KIF26B, KIF27, KIF2A, KIF2B,
KIF2C, KIF3A, KIF3B, KIF3C, KIF4A, KIF4B, KIF5A, KIF5B, KIF5C, KIF6, KIF7, KIF9, KIFC1, KIFC2, KIFC3, KIT, KITLG, KLC2, KLF4, KMT2A, KMT2B, KMT2C, KMT2D, KMT5A, KPNA1,
KPNA3, KPNA4, KPNA5, KRAS, KSR1, KSR2, LAMA5, LATS2, LCAT, LCK, LCOR, LEKR1, LIG1, LIG3, LIG4, LIMK1, LIMK2, LIPN, LLGL1, LLGL2, LMNA, LONRF2, LPIN1, LPIN2, LPIN3,
LRCH3, LRFN4, LRIG2, LRIG3, LRRK1, LRRK2, LSM5, LTN1, LYN, LYSMD3, MACF1, MAF1, MAGI3, MAGOH, MAGOHB, MAP1LC3B, MAP2K1, MAP2K2, MAP2K5, MAP3K1, MAP3K10, MAP3K11, MAP3K14, MAP3K15, MAP3K19,
MAP3K2, MAP3K20, MAP3K21, MAP3K3, MAP3K4, MAP3K7, MAP3K8, MAP3K9, MAP4K1, MAP4K2, MAP4K3, MAP4K5, MAPK1, MAPK11, MAPK12, MAPK13, MAPK14, MAPK15, MAPK3, MAPK4, MAPK6, MAPK7, MAPK8, MAPK9, MAPKAP1,
MARCHF11, MARS1, MARVELD1, MAST1, MAST2, MAST3, MAST4, MCL1, MCM10, MCM2, MCM3, MCM3AP, MCM4, MCM5, MCM6, MCM7, MCM8, MCM9, MCMDC2, MDC1, MDM2, MDM4, MEAF6, MED1, MED13,
MED13L, MED21, MED23, MED7, MEF2A, MEIOB, MELK, MERTK, MET, MFN1, MFN2, MGA, MIB1, MIB2, MIOS, MIX23, MLKL, MLLT1, MLLT3, MLST8, MND1, MOCS3, MOGAT1, MOGAT2, MOGAT3,
MON1B, MON2, MORF4L1, MORF4L2, MOS, MOSPD1, MOSPD3, MOV10, MOV10L1, MPHOSPH8, MPND, MRAS, MRE11, MRGBP, MRO, MROH1, MROH2A, MROH2B, MROH7, MROH8, MROH9, MRPL47, MRPS24, MSH2, MSH3,
MSH4, MSH5, MSH6, MST1R, MTA2, MTMR8, MTOR, MTREX, MUS81, MYB, MYBL1, MYC, MYCBP2, MYH1, MYH10, MYH11, MYH13, MYH14, MYH15, MYH2, MYH3, MYH4, MYH6, MYH7, MYH7B,
MYH8, MYH9, MYL1, MYL10, MYL11, MYL12A, MYL12B, MYL2, MYL3, MYL4, MYL5, MYL6, MYL6B, MYL7, MYL9, MYLK, MYO16, MYO18A, MYO18B, MYOM2, MYSM1, NACA, NAT9, NBAS, NBN,
NCALD, NCBP1, NCBP2, NCBP2L, NCOR1, NCOR2, NCS1, NEDD4, NEDD4L, NEDD8, NEK10, NEK2, NEK8, NEK9, NET1, NF1, NFAT5, NFKB1, NFKB2, NFKBIE, NGDN, NHEJ1, NIM1K, NIPBL, NKTR,
NMRK1, NMRK2, NOL3, NOMO3, NOP56, NOP58, NOTCH1, NPIPA1, NPIPB3, NPRL2, NPRL3, NR2C2AP, NRAS, NRBP1, NRDC, NRDE2, NSD1, NSD2, NSD3, NSF, NSMAF, NSMCE2, NTRK2, NTRK3, NUCLEOLIN,
NUDT4, NUFIP1, NUMB, NUP214, NUP37, NWD1, NWD2, OASL, OCM, OCM2, OCRL, OGT, ORC1, ORC2, ORMDL1, ORMDL2, ORMDL3, OSBPL10, OSBPL11, OSBPL5, OSBPL8, OSBPL9, OTUD4, P4HA1, PAAF1,
PABPC1, PABPC1L, PABPC3, PABPC4, PABPN1, PACSIN3, PAIP1, PAK2, PAK3, PAN2, PAN3, PANK1, PANK2, PANK3, PARN, PASK, PBK, PBRM1, PCDHB11, PCNA, PDIK1L, PDK1, PDK2, PDK3, PDK4,
PDPK1, PDPR, PDRG1, PEPD, PFDN2, PFDN4, PFDN6, PGK1, PGM2, PGS1, PHC3, PHF11, PHF21A, PHF21B, PHF6, PHF7, PHIP, PHLDA3, PHLPP1, PHLPP2, PI3, PI4K2A, PI4K2B, PI4KA, PI4KB,
PIDD1, PIF1, PIH1D1, PIH1D2, PIK3C2A, PIK3C3, PIK3CA, PIK3CB, PIK3CD, PIK3CG, PIK3R1, PIK3R2, PIK3R3, PIK3R4, PIKFYVE, PIM1, PIM2, PIM3, PINK1, PIP4K2A, PIP4K2B, PIP4K2C, PIP5K1A, PIP5K1B, PIP5K1C,
PIP5KL1, PISD, PKDCC, PKIG, PKMYT1, PKN1, PKN2, PKN3, PLA2G15, PLCB1, PLCB2, PLCB3, PLCB4, PLCD1, PLCD3, PLCD4, PLCE1, PLCG1, PLCG2, PLCH1, PLCH2, PLCL1, PLCL2, PLCZ1, PLD1,
PLD2, PLD6, PLEC, PLEKHA5, PLEKHA7, PLK1, PLSCR1, PLSCR2, PLSCR3, PLSCR4, PLSCR5, PMS2, PNN, PNRC2, POLA1, POLD1, POLDIP3, POLE, POLH, POLI, POLK, POLQ, POLR2B, POLR2E, POLR3B,
POMK, POTEB2, POTEC, POTED, POTEE, POTEF, POTEG, POTEH, POTEI, POTEJ, POTEM, POU5F1, PPEF1, PPIE, PPM1B, PPM1D, PPM1G, PPP1CA, PPP1CB, PPP1CC, PPP1R12A, PPP1R12B, PPP1R12C, PPP1R42, PPP2CA,
PPP2CB, PPP2R1A, PPP2R2A, PPP2R2B, PPP2R2C, PPP2R2D, PPP2R5C, PPP2R5D, PPP3R1, PPP3R2, PPP4C, PPP4R3A, PPP4R3B, PPP5C, PPP6C, PPP6R1, PPP6R2, PPP6R3, PPRC1, PPTC7, PRIM1, PRKAA1, PRKAA2, PRKAB2, PRKACA,
PRKACB, PRKACG, PRKAR1A, PRKAR1B, PRKAR2A, PRKAR2B, PRKCD, PRKCE, PRKCH, PRKCI, PRKCQ, PRKDC, PRKG1, PRKX, PRMT1, PRP4K, PRPF3, PRPF40A, PRPF8, PRR5, PRRC2A, PRRC2C, PSD3, PSMA1, PSMA6,
PSMB1, PSMB3, PSMC1, PSMD10, PSMD14, PSMD3, PSMD7, PTBP1, PTCRA, PTEN, PTPA, PTPDC1, PTPN1, PTTG1, PUM1, PUM2, PVALB, PYM1, QSER1, RAB11A, RAB11B, RAB11FIP3, RAB11FIP4, RAB12, RAB14,
RAB1A, RAB25, RAB28, RAB2A, RAB2B, RAB39A, RAB39B, RAB42, RAB4A, RAB4B, RABGEF1, RABL2A, RABL2B, RAC1, RAC2, RAC3, RACK1, RAD1, RAD17, RAD18, RAD21, RAD21L1, RAD23A, RAD23B, RAD50,
RAD51, RAD51B, RAD51C, RAD51D, RAD52, RAD54B, RAD54L, RAD54L2, RAD9A, RAE1, RAF1, RAI1, RALA, RALB, RANBP2, RAP1A, RAP1B, RAP2A, RAP2B, RAP2C, RASD1, RASD2, RASL10A, RASL10B, RASL11A,
RASL11B, RASL12, RBBP8, RBM25, RBM5, RBM8A, RBSN, RC3H1, RC3H2, RCVRN, REC8, RECQL, RECQL4, RECQL5, REM1, REM2, RERE, RERG, RERGL, REV1, REV3L, RFC2, RFC3, RFC4, RFC5,
RFX2, RFX3, RFX4, RFX5, RFX6, RFX7, RFX8, RGPD1, RGPD2, RGPD3, RGPD4, RGPD5, RGPD6, RGPD8, RHBDL3, RHEB, RHEBL1, RHOA, RHOB, RHOBTB1, RHOBTB2, RHOBTB3, RHOC, RHOD, RHOF,
RHOG, RHOH, RHOJ, RHOQ, RHOT1, RHOT2, RHOU, RHOV, RIC1, RICTOR, RIGI, RIOK1, RIOK2, RIOK3, RIPK1, RIPK2, RIPK3, RIPK4, RIT1, RIT2, RMND1, RNASEL, RND1, RND2, RND3,
RNF10, RNF168, RNF169, RNF8, RNPS1, ROCK1, ROCK2, RPA1, RPA2, RPA3, RPA4, RPAP2, RPAP3, RPIA, RPL10, RPL10A, RPL10L, RPL11, RPL12, RPL13, RPL13A, RPL14, RPL15, RPL17, RPL18,
RPL18A, RPL19, RPL21, RPL22, RPL22L1, RPL23, RPL23A, RPL24, RPL26, RPL26L1, RPL27, RPL27A, RPL28, RPL29, RPL3, RPL30, RPL31, RPL32, RPL34, RPL35, RPL35A, RPL36, RPL36A, RPL36AL, RPL37,
RPL37A, RPL38, RPL39, RPL39L, RPL3L, RPL4, RPL5, RPL6, RPL7, RPL7A, RPL8, RPL9, RPLP0, RPLP1, RPLP2, RPP21, RPS10, RPS11, RPS12, RPS13, RPS14, RPS15, RPS15A, RPS16, RPS17,
RPS18, RPS19, RPS2, RPS20, RPS21, RPS23, RPS24, RPS25, RPS26, RPS27, RPS27A, RPS27L, RPS28, RPS29, RPS3, RPS3A, RPS4X, RPS5, RPS6, RPS6KA1, RPS6KA2, RPS6KA3, RPS6KA6, RPS6KB1, RPS6KB2,
RPS7, RPS8, RPS9, RPSA, RPTOR, RRAD, RRAGA, RRAGB, RRAGC, RRAGD, RRAS, RRAS2, RRM1, RRM2, RRM2B, RRP8, RRS1, RSF1, RSPH6A, RTTN, RUFY1, RUNX2, RUVBL1, RUVBL2, S100A4,
S100B, SACM1L, SAMD1, SAMD4A, SAP18, SBF1, SBF2, SCAF11, SCAND3, SCGN, SCN7A, SCO2, SCYL2, SDHB, SEC13, SEL1L3, SETBP1, SETD1A, SETD1B, SETD2, SETD5, SETD7, SETDB1, SETDB2, SETMAR,
SETX, SF3A1, SF3B5, SFN, SGF29, SGK1, SGK2, SGK3, SH2D1B, SHANK1, SHANK2, SHPRH, SHQ1, SIDT1, SIN3A, SIN3B, SIRT1, SIRT5, SKI, SKIC2, SKIC8, SKP1, SLAMF1, SLBP, SLC25A43,
SLC2A10, SLC2A12, SLC2A13, SLC2A6, SLC2A8, SLC7A6OS, SLF1, SLF2, SLMAP, SLX1A, SLX1B, SMAP1, SMARCA1, SMARCA2, SMARCA4, SMARCA5, SMARCAL1, SMC1B, SMC3, SMC5, SMCHD1, SMCR8, SMG5, SMG6, SMG7,
SMG8, SMG9, SMPD2, SMURF1, SMURF2, SMYD1, SMYD2, SMYD3, SMYD4, SMYD5, SNRNP200, SNRPG, SNU13, SNX1, SNX10, SNX11, SNX12, SNX2, SNX3, SNX30, SNX4, SNX7, SNX8, SOD2, SON,
SOS1, SOS2, SOX2, SP1, SPATA21, SPEN, SPG11, SPO11, SRC, SRCAP, SRGAP2, SRPRB, SRRM1, SRSF1, SRSF2, SRSF7, SRSF9, SS18, SSH1, SSH2, SSH3, SSRP1, STAMBP, STAMBPL1, STARD7,
STARD9, STAU1, STIP1, STK11, STK24, STK26, STK32A, STK32B, STK32C, STK35, STK38, STK38L, STK40, STN1, STRIP1, STRIP2, STX17, STXBP5, STXBP5L, STXBP6, STYX, STYXL1, STYXL2, SUGP2, SULT1A3,
SULT1A4, SULT1E1, SUPT16H, SUPT20H, SUPT3H, SUV39H1, SUV39H2, SVIP, SYDE2, SYNCRIP, SYNE1, SYNE2, SYNJ1, SYNJ2, TADA1, TADA2A, TADA2B, TADA3, TAF1, TAF10, TAF12, TAF1L, TAF2, TAF3, TAF5,
TAF5L, TAF6, TAF6L, TAF7, TAF7L, TAF9B, TANGO6, TAOK1, TASOR2, TBK1, TBL1X, TBL1XR1, TBL2, TBP, TBPL1, TBPL2, TCF20, TCOF1, TDRD6, TELO2, TEN1, TEN1-CDK3, TEP1, TERT, TESC,
TESK1, TESK2, TET2, TGFBRAP1, TGM2, THBS1, THOC2, TIA1, TIMELESS, TIPIN, TIPRL, TJAP1, TLK2, TMEM143, TMEM160, TMEM234, TMEM65, TMEM87B, TNF, TNFRSF1A, TNK2, TNKS, TNKS2, TNNC1, TNNC2,
TNNI3K, TNRC6A, TNS1, TNS2, TNS3, TNS4, TONSL, TOP1, TOP2A, TOP2B, TOPBP1, TP53, TP53AIP1, TP53BP1, TP53INP1, TP63, TP73, TPR, TPRKB, TPTE, TPTE2, TRA2A, TRAM1, TRAPPC9, TRIB1,
TRIB2, TRIB3, TRIM23, TRIM33, TRIP12, TRPA1, TRPS1, TRRAP, TRUB2, TSC1, TSC2, TSEN54, TSSK1B, TSSK2, TSSK3, TSSK4, TSSK6, TSTD2, TTBK2, TTC28, TTI1, TTI2, TTR, TUBA1A, TUBG1,
TXK, TYR, UACA, UBA52, UBB, UBBP4, UBC, UBD, UBE2N, UBE2O, UBE2V1, UBE2V2, UBE2Z, UBE3A, UBL4A, UBL4B, UBL7, UBN2, UBQLN1, UBQLN4, UBR1, UBR2, UBR4, UBR5, UBXN7,
UCK1, UCK2, UCKL1, UGT1A1, UGT1A10, UGT1A3, UGT1A4, UGT1A5, UGT1A6, UGT1A7, UGT1A8, UGT1A9, UGT2A2, UGT2A3, UGT2B10, UGT2B11, UGT2B15, UGT2B17, UGT2B28, UGT2B4, UGT2B7, UGT3A1, UGT3A2, UGT8, ULK1,
ULK2, ULK3, UNC119, UNC119B, UNC79, UNK, UPF1, UPF2, UPF3A, UPF3B, UPK2, UPP1, USF3, USP10, USP15, USP22, USP24, USP27X, USP3, USP30, USP32, USP34, USP44, USP49, USP51,
USP7, USP9X, UVRAG, VAPA, VAPB, VCAN, VCP, VPS11, VPS13A, VPS13B, VPS13C, VPS13D, VPS16, VPS18, VPS39, VPS41, VPS52, VPS53, VPS54, VPS8, VRK2, VSNL1, WAC, WAS, WASL,
WDFY1, WDFY2, WDFY3, WDFY4, WDHD1, WDR13, WDR17, WDR18, WDR20, WDR24, WDR33, WDR37, WDR38, WDR41, WDR48, WDR5, WDR59, WDR7, WDR72, WDR77, WDR81, WDR90, WDSUB1, WDTC1, WEE1,
WEE2, WIPF1, WIPF2, WIPF3, WIPI2, WRN, WSB1, WWC3, WWP1, WWP2, WWTR1, XPA, XPNPEP3, XPO1, XPO6, XRCC3, XRCC4, XRCC5, XRCC6, XRN1, XRN2, XYLT1, YAP1, YEATS2, YEATS4,
YTHDC2, YWHAB, YWHAE, YWHAG, YWHAH, YWHAQ, YWHAZ, ZBED6, ZBTB16, ZC3H11A, ZC3H12A, ZC3H13, ZFAND2B, ZFAND4, ZFC3H1, ZFP36L1, ZGLP1, ZGRF1, ZMYND15, ZNF292, ZNF362, ZNF445, ZNFX1, ZNHIT1, ZNHIT3,
ZNHIT6, ZRANB3
